Disease: lichen planus
Species: Mus musculus
Database: Alliance of Genome Resources disease annotations
Description: A lichen disease that is located in skin, located in tongue or located in oral mucosa, which presents itself in the form of papules, lesions or rashes.
Identifier: DOID:9201
Synonyms: lichen ruber planus; lichen rubra planus
Parent terms: is a lichen disease
Evidence codes: IEA electronic annotation

Associated genes (4):
- Cat (catalase): marker via orthology, IEA based on CAT (Hsa)
- Ripk1 (receptor (TNFRSF)-interacting serine-threonine kinase 1): marker via orthology, IEA based on RIPK1 (Hsa)
- Cd40lg (CD40 ligand): marker via orthology, IEA based on CD40LG (Hsa)
- Cd40 (CD40 antigen): marker via orthology, IEA based on CD40 (Hsa)
